# 3-hydroxy-2-methylbutyryl-CoA dehydrogenase activity

Organism: Sus scrofa
Source: Gene Ontology annotations
Aspect: molecular function
Evidence codes: IEA electronic annotation

Catalysis of the reaction: NAD+ + 2-methyl-3-hydroxybutyryl-CoA = NADH + H+ + 2-methylaceto-acetyl-CoA.

Genes annotated directly (1):
- HSD17B10 (hydroxysteroid 17-beta dehydrogenase 10): enables, IEA

Identifier: GO:0047015
Parent terms: is a oxidoreductase activity, acting on the CH-OH group of donors, NAD or NADP as acceptor
